PD185227
Homo sapiens, Probes & Drugs

Targets (16):
- HPGD (15-hydroxyprostaglandin dehydrogenase): biochemical pActivity 4.9
- CA12 (carbonic anhydrase 12): biochemical pActivity 5.06
- CA15: biochemical pActivity 5.18
- CA2 (carbonic anhydrase 2): biochemical pActivity 4.6
- GLA (galactosidase alpha): biochemical pActivity 4.45
- GAA (alpha glucosidase): biochemical pActivity 4.42
- CA6 (carbonic anhydrase 6): biochemical pActivity 5.18
- CA3 (carbonic anhydrase 3): biochemical pActivity 4.14
- CA9 (carbonic anhydrase 9): biochemical pActivity 5.03
- MAOB (monoamine oxidase B): cellular pActivity 4.63
- CA14 (carbonic anhydrase 14): biochemical pActivity 5.21
- CA4 (carbonic anhydrase 4): biochemical pActivity 5.14
- KDM4E (lysine demethylase 4E): biochemical pActivity 4.55
- ALDH1A1 (aldehyde dehydrogenase 1 family member A1): biochemical pActivity 4.55
- CA7 (carbonic anhydrase 7): biochemical pActivity 5.01
- CA13 (carbonic anhydrase 13): biochemical pActivity 7.35
